Organism: Homo sapiens
Source: Probes & Drugs

Targets (4):
- CYP1A2 (cytochrome P450 family 1 subfamily A member 2): biochemical pActivity 4.8
- CYP2D6 (cytochrome P450 family 2 subfamily D member 6 (gene/pseudogene)): biochemical pActivity 4.8
- LMNA (lamin A/C): biochemical pActivity 5.85
- PTPN11 (protein tyrosine phosphatase non-receptor type 11): biochemical pActivity 6.4

Compound: dimazole
